Organism: Aspergillus nidulans FGSC A4
Source: Gene Ontology annotations
Aspect: molecular function
Evidence codes: IBA biological aspect of ancestor

Genes annotated directly (1):
- pkaR: enables, IBA

GO term: protein kinase A catalytic subunit binding
Binding to one or both of the catalytic subunits of protein kinase A.
Identifier: GO:0034236
Synonyms: PKA catalytic subunit binding
Parent terms: is a protein kinase binding; is a protein kinase A binding
